Transcription factor: ZNF700 (zinc finger protein 700)
Species: Homo sapiens
Database: ChEA3 tissue library, skin
Content: genes co-expressed with the factor in samples of this tissue

Co-expressed genes (300):
RP1-102E24.6, CTD-3057O21.1, DRICH1, RP11-347H15.3, RMDN2, ANO7, GS1-388B5.1, GJC2, PCMTD1P1, JTBP1, SNRPGP14, CLHC1, RP1-121G13.3, KRT18P9, COLQ, STMN1P1, HMGN3P1, AC007881.4, H2AZP6, COG5, GNAT2, ZNF354A, PCDHGB8P, MRPS33P2, NRDE2,
CCDC32, TIMM17BP1, SAMD15, HMGN1P8, GORAB, C3orf52, ZNF182, LRRC66, TUB, DENND3, NUDT15, MED28P3, SRRD, DTNA, RP11-161H23.8, BBS4, ANKRD36B, RP11-591L14.1, TRHDE, RPS20P15, ANKRD55, SART3, WDR5B, RP11-6J24.3, CYP2AB1P,
KIAA0586, RPL23AP32, ATP23, ARMC10P1, ERMN, OR2A20P, NRIP1, CORO6, SPATA9, MTND4P7, TMEM233, CERS5, RP4-620E11.4, MCTP1, RP11-693J15.3, NUTF2P2, RPL23AP78, RP11-606M12.1, TSTD2, WDR43, NAA16, RBP5, PSPC1P1, RPS24P16, GPSM2,
SLC25A10, SMARCD2, SARM1, CCDC66, RP11-216N21.1, KRT18P45, ZNF623, MTND1P36, MFSD1P1, DENND1B, AGGF1P6, EIF4EP5, LRRC27, RP11-410L14.1, AC109829.2, RP4-799P18.5, ZNF136, RP3-435K13.1, SLC25A16, CDC14A, AGBL2, CTD-3131K8.1, PTMAP4, ZNF841, RP11-465B22.3,
ELF2, ARSJ, HERC2P9, RPS5P2, CARM1LP, MTCYBP14, CTA-351J1.1, MARCHF10, RP11-810O3.2, MEAF6P1, NF1P10, CCSER2, HNRNPA1P74, EIF5AP4, OMG, KRT18P13, F8A1, AC107081.1, GNE, TRAJ23, ARPP19, RP11-182J1.14, COPS2, PINLYP, RP11-1109M24.13,
AC015977.5, CAMK4, TRPM7, OR2A9P, CEP95, RP11-807C20.2, ZFR, AP001258.5, SNRPBP1, RP11-79L9.2, AC008155.2, ADAM3A, NPM1P17, RP11-318K12.3, FMO9P, TSHZ1, RP11-274B21.1, GCA, TBP, PFN2, KRT18P22, CTC-512J14.1, MYLKP1, RP11-520P18.1, FAM238B,
DDX10, RP11-331F4.4, DNAJB14, SERPINA10, CTD-2370N5.3, AC066615.1, SENP5, VDAC1P5, RNF10, H2AZP4, LY6G6E, UBE2V1P9, MRPS11, PPP6R3, MKRN6P, SLC39A11, KMT2C, NOL8, STARD13, MRPL9, BIN3, SPAAR, RP1-190J20.2, LBHD1, ITPR1,
RP11-277P12.6, GPALPP1, SCAPER, LY6G5C, MPP3, BMS1P4, TRIM24, MATK, AC093106.6, SHC1P2, CRYBG3, BTF3P12, BCRP3, RDH5, STEAP1, AC073310.4, ZNF654, EED, ANAPC5, SRCIN1, BEST3, RP11-81H14.3, RBM6, ZCRB1, FAM151B,
MTCP1, RNF17, ANXA13, FBXL2, KARS1P3, TIRAP, MINDY1, UBAC2, GGNBP2, AC005838.2, CCDC28B, RP11-344N17.11, RPL9P2, ANXA7, RP11-244E17.1, AC004938.5, RPL21P126, RPL29P25, CCDC97, RPL23AP63, BDKRB1, RP4-673D20.3, KRT18P39, FBXO24, SLC60A2,
CHRNA3, RCOR3, DPF1, USP9Y, TULP1, HNRNPKP2, ZNF674, CFAP44, ZNF542P, UAP1, NTN5, ARHGDIG, RUFY2, PCDHGA1, KRT18P64, AC105339.1, CABP4, LAT2, RP11-484L7.2, AC144530.1, RP11-339B9.1, KDM3A, KLF2P2, PLA2G12A, RPL21P13,
CTD-2233C11.3, PTDSS1, MTND4P6, RP11-317F20.2, AC008810.1, AL135745.1, AC007327.6, CRNKL1, TRAPPC11, RP4-791K14.2, IFNAR1, AGAP5, TPP2, RP11-380G5.3, ANKRD28, GALNT6, NDUFAF5, LHFPL5, RP11-629O1.3, OR7A17, RP11-327P2.7, ARNT2, FSAF1, FGD5P1, WDR37,
WAC, ACRV1, INPP5A, RP4-706A16.3, ABCG5, RP11-411B10.4, ARID4B, CH17-13I23.3, PHYH, AC019109.1, GOLGA2P2Y, IZUMO1, CTD-2014N11.1, ZC3H8, TMEM39A, MYL12BP2, ZNF135, MAP4K1, PHB1P4, SCFD1, GDPD4, RAB22A, RP11-454F8.2, VPS8, PTS
